Organism: Mus musculus
Source: Rat Genome Database Pathway Ontology annotations
Evidence codes: IEA electronic annotation; ISO sequence orthology; TAS traceable author statement

Genes annotated directly (17):
- Agt (angiotensinogen): IEA from KEGG; ISO PMID:15638741
- Lnpep (leucyl/cystinyl aminopeptidase): TAS PMID:15687842; IEA from KEGG
- Agtr2 (angiotensin II receptor, type 2): TAS PMID:15158138; IEA from KEGG
- Mas1 (MAS1 proto-oncogene, G protein-coupled receptor): TAS PMID:15687842; TAS PMID:16520407; IEA from KEGG
- Agtr1a (angiotensin II receptor, type 1a): TAS PMID:16141358; IEA from KEGG
- Mme (membrane metallo endopeptidase): IEA from KEGG; ISO PMID:15638741; ISO PMID:16520407
- Rnpep (arginyl aminopeptidase (aminopeptidase B)): ISO PMID:16537183
- Cma1 (chymase 1, mast cell): IEA from KEGG; ISO PMID:15638741
- Agtr1b (angiotensin II receptor, type 1b): TAS PMID:16141358; IEA from KEGG
- Igf2r (insulin-like growth factor 2 receptor): ISO PMID:16672920
- Renbp (renin binding protein): ISO PMID:11726282
- Anpep (alanyl aminopeptidase, membrane): IEA from KEGG; ISO PMID:15638741
- Atp6ap2 (ATPase, H+ transporting, lysosomal accessory protein 2): ISO PMID:18376005
- Ren1 (renin 1 structural): IEA from KEGG; ISO PMID:15638741; ISO PMID:16672920
- Ace (angiotensin I converting enzyme): IEA from KEGG; ISO PMID:15638741
- Enpep (glutamyl aminopeptidase): IEA from KEGG; ISO PMID:15638741
- Ace2 (angiotensin converting enzyme 2): IEA from KEGG; ISO PMID:15638741; ISO PMID:16520407

Genes annotated directly: IEA from KEGG (6):
Cpa3 Ctsa Ctsg Nln Ren2 Thop1

Further genes annotated to more specific terms (29):
Olr1, Grk5, Grk3, Gna11, Pdpk1, Cnksr1, Zbtb16, Erbb3, Grk6, Slc9a6, Tyk2, Prkcz, Ccl2, Ptpn6, Arap1, Timp3, Pla2g6, Agtrap, Gnai2, Rgs2, Arrb2, Gnaq, Aplnr, Jak2, Grk2,
Mtus1, Dusp1, Arrb1, Gnai3

Pathway: renin-angiotensin cascade pathway
The renin-angiotensin cascade (RAS) generates a number of bioactive peptides with diverse physiological and pathophysiological functions. RAS exerts vasoconstriction, vasodilation or vascular remodeling, cell proliferation or anti-proliferation effects, depending on which angiotensin peptide generates the signaling. Some of these features are also shared by the kallikrein-kinin system (KKS); the two systems can interact and cross-talk.
Identifier: PW:0000492
Parent terms: is a peptide and protein hormone metabolic pathway; part of cardiovascular system homeostasis pathway
Child terms with annotated genes: angiotensin signaling pathway (42)
